# GOBP_7_METHYLGUANOSINE_CAP_HYPERMETHYLATION

Organism: Homo sapiens
Source: MSigDB 2026.2.Hs, GO biological process

7-methylguanosine cap hypermethylation

Members (10):
LSM10, LSM11, SNRPB, SNRPD1, SNRPD2, SNRPD3, SNRPE, SNRPF, SNRPG, TGS1

Exact source: GO:0036261
